Brachydactyly anonychia
Homo sapiens, Enrichr library Rare Diseases AutoRIF ARCHS4 Predictions

Set type: genes associated with a disease
Resource: https://amp.pharm.mssm.edu/geneshot/

Genes (200):
ABHD17C, AC009299.5, ADCYAP1R1, ADRA2C, AHCY, AIF1L, APOD, ARHGAP39, ARNT2, ATN1, B4GALNT4, BACE2, BCAN, CABLES1, CADM4, CBX1, CCT3, CCT6A, CDC42EP1, CDC42EP4, CDC6, CDCA5, CDH3, CDK2, CDK2AP1,
CDKN2A, CDT1, CELSR2, CERS1, CHERP, CHPF, CHST3, CLCN7, COL11A2, CSNK1E, CSPG4, CSPG5, CTB-50L17.10, CX3CL1, CYP2G1P, DAG1, DCT, DDR1, DRD1, DSG2, DVL1, DZIP1, EDNRB, EFNB3, EIF1AX,
EIF5A, ERF, ETV4, ETV5, FABP5, FABP7, FAM167B, FBXL19, FGFBP3, FGFR3, FOXC1, FOXM1, FOXP4, FRG2DP, FSCN1, GCSH, GIPC1, GPM6B, GPRC5B, GPT2, H2AX, HES1, HES4, HEY1, HMGB3P17,
HOXD13, HR, HSP90AA1, HSPA1A, HSPD1, HSPE1, HSPH1, ID4, IGSF3, IGSF8, JAG2, JUN, KHSRP, L3MBTL4, LDLRAD3, LIPG, LIPJ, LMNB2, LRP4, MARCKSL1, MEGF10, MELK, MELTF, MEX3D, MIA,
MICALL1, MIR9-1HG, MLANA, MMP17, MNS1, MTA1, MTSS2, NAV2, NCAN, NDC1, NME2, NOTCH3, NPAS3, NR2F6, NT5DC2, NTN1, NTRK2, OCA2, PAICS, PARP1, PCDHGC3, PCGF2, PFN4, PIK3R2, PLOD3,
PLXNB1, PLXNB3, PMEL, POLRMT, POU3F3, PPP1R42, PRAG1, PRC1, PSAT1, PSMD2, PTGFRN, PTMS, PTPN23, PTPRF, PTPRZ1, PYGB, QKI, RAC1, RAD51AP1, RAN, RANBP1, RCC2, RP11-274J2.1, RP11-310H4.6, RP11-534L6.3,
RTKN, S100A1, S100B, SALL1, SALL3, SAV1, SCRIB, SDC3, SELENON, SEMA6A, SERPINE2, SF3A2, SH3PXD2B, SHISA3, SIPA1L2, SLC1A3, SLC45A2, SOX2, SPARCL1, SPINDOC, SPON1, SRM, SSRP1, ST3GAL4, STIP1,
SYNCRIP, TBC1D16, TFAP2A, TFAP2C, TJAP1, TJP1, TNPO2, TOMM40, TRIM28, TRIM7, TTYH3, TYR, UBE2M, UBE2S, UBQLN4, UCN2, VANGL2, VARS1, WWC1, YBX1, ZFP36L1, ZMYND19, ZNF532, ZNF77, ZWINT
